Organism: Sus scrofa
Source: Gene Ontology annotations
Aspect: biological process
Evidence codes: IEA electronic annotation; ISS sequence or structural similarity

Genes annotated directly (2):
- GPC1 (glypican 1): involved in, IEA
- MEF2C (myocyte enhancer factor 2C): involved in, ISS

Further genes annotated to more specific terms (1):
- CYP26B1 (cytochrome P450 family 26 subfamily B member 1)

GO term: positive regulation of skeletal muscle cell differentiation
Any process that activates or increases the frequency, rate or extent of skeletal muscle cell differentiation.
Identifier: GO:2001016
Parent terms: is a positive regulation of cell differentiation; is a regulation of skeletal muscle cell differentiation
Regulates: positively regulates skeletal muscle cell differentiation
Child terms with annotated genes: positive regulation of skeletal muscle fiber differentiation (1)
